Organism: Rattus norvegicus
Source: Alliance of Genome Resources disease annotations
Evidence codes: IEA electronic annotation

Associated genes (1):
- Hspb3 (heat shock protein family B (small) member 3): implicated via orthology, IEA based on HSPB3 (Hsa)

Disease: autosomal dominant distal hereditary motor neuronopathy 4
A distal hereditary motor neuropathy that has material basis in heterozygous mutation in the HSPB3 gene on 5q11.2.
Identifier: DOID:0111209
Synonyms: DHMN2C; distal hereditary motor neuronopathy, Harding type IIC; distal hereditary motor neuronopathy type 2C; distal hereditary motor neuronopathy, type IIC; distal hereditary motor neuropathy, autosomal dominant 4; distal hereditary motor neuropathy, Harding type IIC
Parent terms: is a autosomal dominant distal hereditary motor neuronopathy
